Organism: Homo sapiens
Source: miEAA, NPInter mature

microRNAs (136):
hsa-miR-1251-5p, hsa-miR-33a-3p, hsa-miR-548m, hsa-miR-3163, hsa-miR-936, hsa-miR-506-3p, hsa-miR-518a-3p, hsa-miR-2115-3p, hsa-miR-363-3p, hsa-miR-222-3p, hsa-miR-889-3p, hsa-miR-19a-3p, hsa-miR-4264, hsa-miR-512-3p, hsa-miR-548w, hsa-miR-548u, hsa-miR-4328, hsa-miR-217-5p, hsa-miR-4330, hsa-miR-20a-3p, hsa-miR-527, hsa-miR-633, hsa-miR-155-3p, hsa-miR-590-3p, hsa-miR-186-3p,
hsa-miR-4295, hsa-miR-526b-3p, hsa-miR-550a-5p, hsa-miR-1277-3p, hsa-miR-221-3p, hsa-miR-570-3p, hsa-miR-301b-3p, hsa-miR-3174, hsa-miR-187-3p, hsa-miR-105-3p, hsa-miR-548p, hsa-miR-143-3p, hsa-miR-23a-3p, hsa-miR-3128, hsa-miR-514b-3p, hsa-miR-411-3p, hsa-miR-142-3p, hsa-miR-4288, hsa-miR-3143, hsa-miR-494-3p, hsa-miR-548b-3p, hsa-miR-539-5p, hsa-miR-323a-3p, hsa-miR-1231, hsa-miR-7-2-3p,
hsa-miR-489-3p, hsa-miR-454-3p, hsa-miR-548j-5p, hsa-miR-548l, hsa-miR-206, hsa-miR-562, hsa-miR-888-3p, hsa-miR-7-1-3p, hsa-miR-381-3p, hsa-miR-510-5p, hsa-miR-675-3p, hsa-miR-23b-3p, hsa-miR-613, hsa-miR-548n, hsa-miR-514a-3p, hsa-miR-216a-3p, hsa-miR-92a-1-5p, hsa-miR-548k, hsa-miR-592, hsa-miR-361-3p, hsa-miR-93-3p, hsa-miR-130b-3p, hsa-miR-365a-3p, hsa-miR-374b-3p, hsa-miR-25-3p,
hsa-miR-450b-3p, hsa-miR-548c-3p, hsa-miR-3145-3p, hsa-miR-654-3p, hsa-miR-182-3p, hsa-miR-548a-5p, hsa-miR-1206, hsa-miR-448, hsa-miR-128-3p, hsa-miR-548t-5p, hsa-miR-1914-3p, hsa-miR-548d-3p, hsa-miR-106a-3p, hsa-miR-223-3p, hsa-miR-519d-3p, hsa-miR-545-3p, hsa-miR-367-3p, hsa-miR-301a-3p, hsa-miR-20b-3p, hsa-miR-374a-3p, hsa-miR-548o-3p, hsa-miR-19b-1-5p, hsa-miR-365b-3p, hsa-miR-300, hsa-miR-130a-3p,
hsa-miR-548h-5p, hsa-miR-195-3p, hsa-miR-632, hsa-miR-124-3p, hsa-miR-338-3p, hsa-miR-3188, hsa-miR-4280, hsa-miR-32-3p, hsa-miR-561-3p, hsa-miR-455-3p, hsa-miR-1227-3p, hsa-miR-542-3p, hsa-miR-22-3p, hsa-miR-3146, hsa-miR-3133, hsa-miR-885-3p, hsa-miR-153-3p, hsa-miR-744-3p, hsa-miR-532-3p, hsa-miR-548i, hsa-miR-551b-3p, hsa-miR-1-3p, hsa-miR-586, hsa-miR-29b-2-5p, hsa-miR-17-3p,
hsa-miR-28-3p, hsa-miR-548v, hsa-miR-452-3p, hsa-miR-16-2-3p, hsa-miR-92b-3p, hsa-miR-4261, hsa-miR-559, hsa-miR-3065-3p, hsa-miR-380-3p, hsa-miR-106b-3p, hsa-miR-587

microRNA set: MYLIP
